Gene group: C2 domain containing
Species: Homo sapiens
Database: HGNC gene groups
Description: A C2 domain is a protein structural domain involved in targeting proteins to cell membranes. The typical version (PKC-C2) has a beta-sandwich composed of 8 Beta-strands that co-ordinates two or three calcium ions, which bind in a cavity formed by the first and final loops of the domain, on the membrane binding face. Many other C2 domain families don't have calcium binding activity. References: PMID:20713135.
Identifier: HGNC group 823
Child terms with annotated genes: Synaptotagmins (SYT) (17); Synaptotagmin like tandem C2 proteins (10); Extended synaptotagmins (ESYT) (3); Ferlin family (FER1L) (6); Copines (CPNE) (9); C2 and RasGAP domain containing (10); Phosphatidylinositol 3-kinase family (PIK3C) (8); C2 domain containing phospholipases (19); Regulating synaptic membrane exocytosis family (RIMS) (4); C2 domain containing protein kinases (10); UNC13 homologs (UNC13) (5); C2 tensin-type domain containing (8); C2 and WW domain containing (4); B9 domain containing (3); DOCK family Rho GEFs (DOCK) (11); NT-C2 domain containing (4)

Members (38):
ABR, AIDA, BAIAP3, BCR, C2CD2, C2CD3, C2CD4A, C2CD4B, C2CD4C, C2CD4D, C2CD5, CADPS2, CAPN5, CAPN6, CATSPERT, CC2D1A, CC2D1B, CCDC33, HECW1, HECW2, INPP4A, INPP4B, ITCH, ITSN1, ITSN2,
NEDD4L, PCLO, PRF1, RAB11FIP1, RAB11FIP2, RAB11FIP5, RGS3, RPGRIP1, RPGRIP1L, SMURF2, SYDE2, TOLLIP, UVRAG

Further genes annotated to more specific terms (130):
- B9D1 (B9 domain containing 1)
- B9D2 (B9 domain containing 2)
- CPNE1 (copine 1)
- CPNE2 (copine 2)
- CPNE3 (copine 3)
- CPNE4 (copine 4)
- CPNE5 (copine 5)
- CPNE6 (copine 6)
- CPNE7 (copine 7)
- CPNE8 (copine 8)
- CPNE9 (copine family member 9)
- DAB2IP (DAB2 interacting protein)
- DNAJC6 (DnaJ heat shock protein family (Hsp40) member C6)
- DOC2A (double C2 domain alpha)
- DOC2B (double C2 domain beta)
- DOC2GP (double C2 domain gamma, pseudogene)
- DOCK1 (dedicator of cytokinesis 1)
- DOCK10 (dedicator of cytokinesis 10)
- DOCK11 (dedicator of cytokinesis 11)
- DOCK2 (dedicator of cytokinesis 2)
- DOCK3 (dedicator of cytokinesis 3)
- DOCK4 (dedicator of cytokinesis 4)
- DOCK5 (dedicator of cytokinesis 5)
- DOCK6 (dedicator of cytokinesis 6)
- DOCK7 (dedicator of cytokinesis 7)
- DOCK8 (dedicator of cytokinesis 8)
- DOCK9 (dedicator of cytokinesis 9)
- DYSF (dysferlin)
- EEIG1 (estrogen-induced osteoclastogenesis regulator 1)
- EEIG2 (EEIG family member 2)
- EHBP1 (EH domain binding protein 1)
- EHBP1L1 (EH domain binding protein 1 like 1)
- ESYT1 (extended synaptotagmin 1)
- ESYT2 (extended synaptotagmin 2)
- ESYT3 (extended synaptotagmin 3)
- FER1L4 (fer-1 like family member 4 (pseudogene))
- FER1L5 (fer-1 like family member 5)
- FER1L6 (fer-1 like family member 6)
- GAK (cyclin G associated kinase)
- MKS1 (MKS transition zone complex subunit 1)
- MYOF (myoferlin)
- OTOF (otoferlin)
- PIK3C2A (phosphatidylinositol-4-phosphate 3-kinase catalytic subunit type 2 alpha)
- PIK3C2B (phosphatidylinositol-4-phosphate 3-kinase catalytic subunit type 2 beta)
- PIK3C2G (phosphatidylinositol-4-phosphate 3-kinase catalytic subunit type 2 gamma)
- PIK3C3 (phosphatidylinositol 3-kinase catalytic subunit type 3)
- PIK3CA (phosphatidylinositol-4,5-bisphosphate 3-kinase catalytic subunit alpha)
- PIK3CB (phosphatidylinositol-4,5-bisphosphate 3-kinase catalytic subunit beta)
- PIK3CD (phosphatidylinositol-4,5-bisphosphate 3-kinase catalytic subunit delta)
- PIK3CG (phosphatidylinositol-4,5-bisphosphate 3-kinase catalytic subunit gamma)
- PKN1 (protein kinase N1)
- PKN2 (protein kinase N2)
- PKN3 (protein kinase N3)
- PLA2G4A (phospholipase A2 group IVA)
- PLA2G4B (phospholipase A2 group IVB)
- PLA2G4D (phospholipase A2 group IVD)
- PLA2G4E (phospholipase A2 group IVE)
- PLA2G4F (phospholipase A2 group IVF)
- PLCB1 (phospholipase C beta 1)
- PLCB2 (phospholipase C beta 2)
- PLCB3 (phospholipase C beta 3)
- PLCB4 (phospholipase C beta 4)
- PLCD1 (phospholipase C delta 1)
- PLCD3 (phospholipase C delta 3)
- PLCD4 (phospholipase C delta 4)
- PLCE1 (phospholipase C epsilon 1)
- PLCG1 (phospholipase C gamma 1)
- PLCG2 (phospholipase C gamma 2)
- PLCH1 (phospholipase C eta 1)
- PLCL1 (phospholipase C like 1 (inactive))
- PLCL2 (phospholipase C like 2)
- PLCZ1 (phospholipase C zeta 1)
- PRKCA (protein kinase C alpha)
- PRKCB (protein kinase C beta)
- PRKCD (protein kinase C delta)
- PRKCE (protein kinase C epsilon)
- PRKCG (protein kinase C gamma)
- PRKCH (protein kinase C eta)
- PRKCQ (protein kinase C theta)
- PTEN (phosphatase and tensin homolog)
- RASA1 (RAS p21 protein activator 1)
- RASA2 (RAS p21 protein activator 2)
- RASA3 (RAS p21 protein activator 3)
- RASA4 (RAS p21 protein activator 4)
- RASA4B (RAS p21 protein activator 4B)
- RASAL1 (RAS protein activator like 1)
- RASAL2 (RAS protein activator like 2)
- RASAL3 (RAS protein activator like 3)
- RIMS1 (regulating synaptic membrane exocytosis 1)
- RIMS2 (regulating synaptic membrane exocytosis 2)
- RIMS3 (regulating synaptic membrane exocytosis 3)
- RIMS4 (regulating synaptic membrane exocytosis 4)
- RPH3A (rabphilin 3A)
- SYNGAP1 (synaptic Ras GTPase activating protein 1)
- SYT1 (synaptotagmin 1)
- SYT10 (synaptotagmin 10)
- SYT11 (synaptotagmin 11)
- SYT12 (synaptotagmin 12)
- SYT13 (synaptotagmin 13)
- SYT14 (synaptotagmin 14)
- SYT15 (synaptotagmin 15)
- SYT16 (synaptotagmin 16)
- SYT17 (synaptotagmin 17)
- SYT2 (synaptotagmin 2)
- SYT3 (synaptotagmin 3)
- SYT4 (synaptotagmin 4)
- SYT5 (synaptotagmin 5)
- SYT6 (synaptotagmin 6)
- SYT7 (synaptotagmin 7)
- SYT8 (synaptotagmin 8)
- SYT9 (synaptotagmin 9)
- SYTL1 (synaptotagmin like 1)
- SYTL2 (synaptotagmin like 2)
- SYTL3 (synaptotagmin like 3)
- SYTL4 (synaptotagmin like 4)
- SYTL5 (synaptotagmin like 5)
- TC2N (tandem C2 domains, nuclear)
- TNS1 (tensin 1)
- TNS2 (tensin 2)
- TNS3 (tensin 3)
- TPTE (transmembrane phosphatase with tensin homology)
- TPTE2 (transmembrane phosphoinositide 3-phosphatase and tensin homolog 2)
- UNC13A (unc-13 homolog A)
- UNC13B (unc-13 homolog B)
- UNC13C (unc-13 homolog C)
- UNC13D (unc-13 homolog D)
- WWC1 (WW and C2 domain containing 1)
- WWC2 (WW and C2 domain containing 2)
- WWP1 (WW domain containing E3 ubiquitin protein ligase 1)
- WWP2 (WW domain containing E3 ubiquitin protein ligase 2)
